# nuclear polyadenylation-dependent CUT catabolic process

Organism: Dictyostelium discoideum
Source: Gene Ontology annotations
Aspect: biological process
Evidence codes: IBA biological aspect of ancestor

The chemical reactions and pathways occurring in the nucleus and resulting in the breakdown of a cryptic unstable transcript (CUT), initiated by the enzymatic addition of a sequence of adenylyl residues (polyadenylation) at the 3' end the target CUT.

Genes annotated directly (2):
- DDB_G0271832 (hypothetical protein): involved in, IBA
- exosc10 (3'-5' exonuclease): involved in, IBA

Identifier: GO:0071039
Parent terms: is a nuclear RNA surveillance; is a CUT catabolic process
